Organism: Canis lupus familiaris
Source: Gene Ontology annotations
Aspect: molecular function
Further genes annotated only to more specific terms: 5222
Evidence codes: IEA electronic annotation

Genes annotated directly: enables, IEA (237):
A0A8I3PX09, CKMT2, GMPR, FAHD2A, MTHFD2, PGS1, LIAS, GEN1, MYO5A, LOC479708, PFKFB4, EPHX3, CDK5RAP1, TAT, ACSF2, SLC45A2, ECHDC2, DEGS2, ODC1, OGG1, CPT1C, QTGAL, A0A8I3RP06, MDH1B, GART,
PDE12, HMGCL, HAL, CNOT6, LDHAL6B, ANGEL1, PNP, GCLC, A0A8I3PKK5, A0A8I3MXU3, MTFMT, ITCH, CRPPA, AZIN2, LYZF2, PLD5, SPO11, LDHC, PC, AADAC, NCEH1, A0A8I3RSZ0, PGGHG, LOC100686502, PPCDC,
RIOK3, LDHB, A0A8I3PRT5, CDKAL1, A0A8I3S5T9, GLUL, ERCC5, LOC478277, IMPDH2, A0A8I3S5A9, DNASE1L2, ECHDC1, PLD3, EEPD1, PCYT1A, EPHX2, ABHD8, FLAD1, LOC119879923, SRM, A0A8I3S056, LOC100684709, MOCS1, FEN1, ADCY1,
RIOK1, GLA, MBD4, NMNAT3, MOCOS, SUCLG2, GATB, UPP1, BCAT1, BLVRB, DEGS1, DNASE1L3, LOC609911, NMNAT1, A0A8I3PXJ2, PAM, A0A8I3MHN8, A0A8I3NEC6, ALDH18A1, PLD4, ALDH1L1, PBLD, PLD2, AADACL2, LOC100855552,
A0A8I3P9X6, A0A8I3NLM8, ADCY6, EPHX4, FNTB, PCYT1B, GPHN, LDHD, PCYT2, EPHX1, MUTYH, MYO5B, RCL1, LOC119881527, CKM, ABHD6, A0A8I3Q9P7, MGMT, A0A8I3N1G2, A0A8I3MET3, CPT1B, APTX, A0A8I3MZN5, DNASE1L1, ADCY5,
GOT1, OPLAH, A0A8I3Q8U0, CNOT6L, PGAM2, HACL2, MTAP, FAH, APEX1, USP15, NEIL2, MMUT, FH, FAHD1, GBE1, MOXD2, RIOK2, PFKFB3, A0A8I3MCM3, GMPR2, SMPD2, A0A8I3PU77, RSAD1, IDI1, HACL1,
PGAM1, PNPLA4, MOXD1, HMGCLL1, FHIT, MDH1, A0A8I3S1C9, AGPS, ANGEL2, GNPAT, FTCD, COASY, DBH, A0A8I3MNV6, MPG, CLYBL, BCAT2, EPHA10, SUCLA2, NOCT, PLD1, D2HGDH, ACLY, A0A8I3P8V9, RABGGTB,
A0A8I3MNZ0, LGSN, SUCLG1, ASL, AZIN1, PGGT1B, A0A8I3NMM1, GSTZ1, SUGCT, NMNAT2, GLRX, LOC487083, HADHA, TP53RK, A0A8I3NV24, ALDH1L2, MTARC1, SMPD3, A0A8I3PHB7, HINT1, A0A8I3PE16, A0A8I3MKR6, PLD6, LOC100684571, ADSL,
MDH2, LOC480492, MTHFD1, SMPD5, RAD54L2, QRSL1, A0A8I3NU98, HINT2, NOS2, LOC490690, MEST, A0A8I3N502, RSAD2, EXO1, EHHADH, A0A8I3P1T6, RNGTT, RTCA, A0A8I3NXQ5, APEX2, TDP2, NTHL1, A0A8I3S3J3, UEVLD, ECHS1,
AUH, GOT2, A0A8I3RTH1, IMPDH1, DNASE1, MTHFD2L, PFKFB1, ELP3, A0A8I3PQX3, BPGM, PFKFB2, PHYH

GO term: catalytic activity
Catalysis of a biochemical reaction at physiological temperatures. In biologically catalyzed reactions, the reactants are known as substrates, and the catalysts are naturally occurring macromolecular substances known as enzymes. Enzymes possess specific binding sites for substrates, and are usually composed wholly or largely of protein, but RNA that has catalytic activity (ribozyme) is often also regarded as enzymatic.
Identifier: GO:0003824
Synonyms: enzyme activity
Parent terms: is a molecular_function
Child terms with annotated genes: cyclase activity (23); oxidoreductase activity (719); transferase activity (2112); hydrolase activity (2187); lyase activity (177); isomerase activity (383); ligase activity (250); demethylase activity (43); peptidoglycan muralytic activity (16); catalytic activity, acting on a protein (2172); catalytic activity, acting on a nucleic acid (643); deacylase activity (65); non-ribosomal peptide synthetase activity (1)
